# AT3G23060

Organism: Arabidopsis thaliana
Source: AGRIS AtRegNet

Unconfirmed direct targets, activated, PMID 25265867 (1):
- VND7 (vascular related NAC-domain protein 7)
